Organism: Homo sapiens
Source: miEAA, miRTarBase mature

microRNAs (1):
hsa-miR-335-5p

microRNA set: ODF3B
